Set: Childhood Brain Neoplasm
Species: Homo sapiens
Database: Enrichr library DisGeNET
Set type: genes associated with a disease
Resource: https://www.disgenet.org

Genes (28):
- BRAF (B-Raf proto-oncogene, serine/threonine kinase)
- CD33 (CD33 molecule)
- COMT (catechol-O-methyltransferase)
- CST6 (cystatin E/M)
- CYP1A1 (cytochrome P450 family 1 subfamily A member 1)
- EPHX1 (epoxide hydrolase 1)
- ERBB2 (erb-b2 receptor tyrosine kinase 2)
- FASLG (Fas ligand)
- GSTM1 (glutathione S-transferase mu 1)
- GSTM3 (glutathione S-transferase mu 3)
- GSTT1 (glutathione S-transferase theta 1)
- H3-3A (H3.3 histone A)
- KIT (KIT proto-oncogene, receptor tyrosine kinase)
- LIN28A (lin-28 RNA binding posttranscriptional regulator A)
- METAP2 (methionyl aminopeptidase 2)
- MIR25 (microRNA 25)
- MSH2 (mutS homolog 2)
- NF1 (neurofibromin 1)
- NGF (nerve growth factor)
- NGFR (nerve growth factor receptor)
- OTX2 (orthodenticle homeobox 2)
- PTGDS (prostaglandin D2 synthase)
- RASA1 (RAS p21 protein activator 1)
- RGS6 (regulator of G protein signaling 6)
- SHH (sonic hedgehog signaling molecule)
- STXBP1 (syntaxin binding protein 1)
- TERT (telomerase reverse transcriptase)
- TP53 (tumor protein p53)
